Organism: Rattus norvegicus
Source: Rat Genome Database disease ontology annotations
Evidence codes: ISO sequence orthology

Genes annotated directly (2):
- C1qa (complement C1q A chain): ISO from OMIM; ISO from ClinVar PMID:25741868
- C1qb (complement C1q B chain): ISO from ClinVar PMID:25741868

Disease: C1q Deficiency 1
A C1q deficiency caused by homozygous mutation in the C1QA gene on chromosome 1p36.
Identifier: DOID:9005556
Synonyms: C1QA-RELATED CONDITION; C1QA-RELATED DISORDERS; C1QD1
Parent terms: is a C1q Deficiency
